Organism: Xenopus tropicalis
Source: Alliance of Genome Resources disease annotations
Evidence codes: IEA electronic annotation

Associated genes (7):
- fzd4 (frizzled class receptor 4): implicated via orthology, IEA based on Fzd4 (Mmu)
- tspan12 (tetraspanin 12): implicated via orthology, IEA based on Tspan12 (Mmu)
- cdh5 (cadherin 5): implicated via orthology, IEA based on Cdh5 (Mmu)
- capsl (calcyphosine like): implicated via orthology, IEA based on Capsl (Mmu)
- lrp5 (LDL receptor related protein 5): implicated via orthology, IEA based on Lrp5 (Mmu)
- ctnnb1 (catenin beta 1): implicated via orthology, IEA based on Ctnnb1 (Mmu)
- ndp (norrin cystine knot growth factor NDP): implicated via orthology, IEA based on Ndp (Mmu)

Further genes annotated to more specific terms (1):
- znf408 (zinc finger protein 408)

Disease: exudative vitreoretinopathy
A retinal vascular disease characterized by the prevention of blood vessel formation at the edges of the retina and the hemorrhage of the blood vessels in the retina.
Identifier: DOID:0050535
Synonyms: familial exudative vitreoretinopathy; FEVR
Parent terms: is a retinal vascular disease; is a Hereditary Eye Diseases; is a Eye Abnormalities
Child terms with annotated genes: exudative vitreoretinopathy 7 (1); exudative vitreoretinopathy 5 (1); exudative vitreoretinopathy 6 (1); exudative vitreoretinopathy 4 (1); exudative vitreoretinopathy 1 (1); X-linked exudative vitreoretinopathy 2 (1)
